Cognitive Therapy
Homo sapiens, Harmonizome dataset HuGE Navigator Gene-Phenotype Associations

Set type: phenotype
Association: gene-phenotype associations by automated GWAS curation
Measurement: genetic association by text-mining

Genes (15):
- ANKK1 (ankyrin repeat and kinase domain containing 1)
- BDNF (brain derived neurotrophic factor)
- COMT (catechol-O-methyltransferase)
- DRD4 (dopamine receptor D4)
- GABRA2 (gamma-aminobutyric acid type A receptor subunit alpha2)
- HTR2A (5-hydroxytryptamine receptor 2A)
- HTR3A (5-hydroxytryptamine receptor 3A)
- HTR3B (5-hydroxytryptamine receptor 3B)
- MAOA (monoamine oxidase A)
- NGF (nerve growth factor)
- OPRM1 (opioid receptor mu 1)
- PER2 (period circadian regulator 2)
- SLC6A3 (solute carrier family 6 member 3)
- SLC6A4 (solute carrier family 6 member 4)
- TPH2 (tryptophan hydroxylase 2)
